Organism: Macaca mulatta
Source: Gene Ontology annotations
Aspect: biological process
Evidence codes: IEA electronic annotation

Genes annotated directly (2):
- RBP4 (retinol binding protein 4): involved in, IEA
- MYOCD (myocardin): involved in, IEA

GO term: urinary bladder development
The process whose specific outcome is the progression of the urinary bladder over time, from its formation to the mature structure. The urinary bladder is an elastic, muscular sac situated in the anterior part of the pelvic cavity in which urine collects before excretion.
Identifier: GO:0060157
Parent terms: is a animal organ development; part of renal system development
